GABA receptor activity
Macaca mulatta, Gene Ontology annotations

Combining with gamma-aminobutyric acid (GABA), and transmitting the signal from one side of the membrane to the other to initiate a change in cell activity. (GABA, 4-aminobutyrate) is an amino acid which acts as a neurotransmitter in some organisms.

Identifier: GO:0016917
Synonyms: 4-aminobutanoate receptor activity; 4-aminobutyrate receptor activity; GABA binding; gamma-aminobutyrate binding; gamma-aminobutyric acid binding; gamma-aminobutyric acid receptor activity
Parent terms: is a transmembrane signaling receptor activity
Child terms with annotated genes: GABA-A receptor activity (19); G protein-coupled GABA receptor activity (3)
Aspect: molecular function
Evidence codes: IEA electronic annotation

Genes annotated directly (4):
- GABRB2 (gamma-aminobutyric acid type A receptor subunit beta2): contributes to, IEA
- GRID1 (glutamate ionotropic receptor delta type subunit 1): enables, IEA
- GABBR1 (gamma-aminobutyric acid type B receptor subunit 1): enables, IEA
- GABBR2 (gamma-aminobutyric acid type B receptor subunit 2): enables, IEA

Further genes annotated to more specific terms (19):
GABRA1, GABRA2, GABRA3, GABRA4, GABRA5, GABRA6, GABRB1, GABRB3, GABRD, GABRE, GABRG1, GABRG2, GABRG3, GABRP, GABRQ, GABRR1, GABRR2, GABRR3, GPR156
